Blood expression cluster 24: Non-specific - Transcription
Homo sapiens, Human Protein Atlas

Genes (516):
MT-ND3, TCEAL1, CEP290, SYNRG, RADX, EXOSC6, ZNF786, HPDL, ZNF248, ZNF543, CBY1, P3H4, HSF2BP, CEP72, SLAMF6, ZNF182, DNAH14, NEIL1, ZNF708, METTL2A, CTC1, ALKBH2, SLC27A5, ATM, ZNF585B,
DZIP3, ELF2, MLLT11, RPLP2, KLRC4, MAP9, RFC1, LOC128092252, GPR18, IRAK1BP1, GAR1, ANKRD10, ZNF133, MRNIP, MGA, ZNF773, KMT2A, ZBTB44, MCTS2, ZNF667, ZNF813, CASD1, NR1D2, FBL, ZNF835,
PRRG3, ZNF136, ZNF502, WDR59, B3GAT1, RIGI, ADGRG1, ZFP82, ZBTB16, STOX1, FAM169A, ZFP69, ZNF891, TUBB4A, MAGEE1, LDOC1, ACKR3, ETFRF1, ZFP14, PNN, MYO6, TRPM7, VIRMA, MTBP, TMEM263,
ORC4, SPDYE2B, INPP5E, ZNF644, DIPK1A, FSD1, ZNF682, TMEM182, RPS21, DNAI4, TMEM64, PHOSPHO2, FOXJ3, ERBB2, KLHL26, ZFP2, PTS, ABCA5, PEX1, KAT14, LYPLAL1, ZBED5, SLC41A1, GLMN, DPY19L2,
TMEM68, H4C14, TTN, B3GALT9, THNSL1, BBS4, RIC3, ATP6V1G2, PODN, WHAMM, OTUD7B, KRABD1, ESCO1, ZNF354C, TMEM243, H1-3, SERPINE2, RNMT, ANK3, LAX1, SP140, RMP64, SEPTIN7, ZNF382, EEF1B2,
ZFYVE9, IARS1, TMEM117, RLIG1, ALDH18A1, PVRIG, ZNF792, HACD2, STAG1, SDR42E1, DCAF16, ZFP3, ZNF841, ZC3H8, NUGGC, DHX36, PIGN, LY75, TFAM, UBE2D2, ATG12, GTF2F1, IGHV1-45, C2orf15, ZNF709,
ZC4H2, IFITM1, DPY19L4, FGFBP2, SLFN12L, SMYD4, BCR, GNAL, ZNF677, ANAPC1, IFT22, TUT1, H4C5, SETMAR, SEC14L2, TPD52, OSGEPL1, SRRD, ERRFI1, DENND4A, SESN1, SMAGP, TRGV1, ABCB1, ATG5,
ENSG00000273217, ATOSA, NPHP1, RNGTT, EXOG, STK17A, ZNF69, KLHDC1, TRIM13, ZNF680, NFXL1, H2BC5, SLC25A12, NEIL2, ZNF260, H4C15, ZCCHC7, WDR19, ARID1B, MSANTD3, TMEM132C, ZNF664, RPS3A, ZCCHC4, SLC9B2,
SLC16A11, PJA1, SLC25A32, ZHX2, INTS6, TIMM9, HTRA4, FBXO5, IRF6, ZNF37A, ZNF107, NKIRAS1, FANCF, HACD3, RLN2, NRN1, LYG2, FKBP11, UBR1, FXYD2, BDH2, METTL24, HAUS5, ZSCAN31, RAB3IP,
ZNF85, FDXACB1, PHLDB2, ZNF575, PLEKHA3, ZRANB1, IFNG, FBXO2, ZNF559, ENSG00000289346, ORC2, SETD5, TGIF2-RAB5IF, MZF1, FAM229B, USPL1, LZTS2, TARS3, RAD23B, HEATR1, ACER1, PCMTD1, TMSB15B, MYO19, SEC62,
METTL16, FBXO4, PARP11, ZNHIT6, DMAC1, KLC2, TRAF5, ARHGAP5, AKNA, DPH5, TXK, TBC1D5, ZNF525, CRTAM, VCPKMT, NCR3, ANKRD36C, ZNF558, ENSG00000291303, ARL6, C5orf58, HMGN5, PUS7, CD69, SH3BP5,
PAIP2B, SNAPC1, THAP12, CCNT2, TSPYL4, TRAPPC10, CDNF, CD96, ZNF292, LYRM7, STIM2, ALDH5A1, ZNF615, TBP, ZNF91, ST3GAL3, PPP1R13B, AC213203.1, GCSAM, DTD2, CYB561D1, FAM13B, TRBJ2-2P, ZNF625, H2BC14,
SERF1B, ZNF566, KANSL1, AGBL3, INTS1, TSEN2, ZCCHC8, SATB1, ZNF496, TSLIG3A, ZNF551, NAP1L5, SPDYE10, PRSS16, ENSG00000286098, CFL2, TMEM255A, ARHGEF9, PSD3, SLC38A1, AKAP3, TRUB1, ESF1, ZNF626, ZBTB5,
PLEKHA1, ZNF287, TMEM135, OARD1, KDM2A, PMS1, PEX11A, MTX3, SLC25A23, ATP8A1, PTCH1, TRDV3, MIER3, MIGA1, JHY, SPACA9, ZNF84, IKZF3, ZNF549, IRAK2, RNF215, DCUN1D2, CEP70, BRD1, DCAF1,
RPAP2, C22orf15, JAM3, ZNF770, ZNF717, ZNF202, ELK4, CTSO, RPSA, SLC37A4, SHISAL2A, CNKSR2, SBNO1, PRAG1, ZNF391, LRCH1, MDC1, D2HGDH, ZNF571, PPIG, SPAG16, AXIN2, ZC3H6, RP9, TYW3,
ZCCHC18, TTBK2, P2RY8, ATMIN, PHF10, ZNF276, RNF227, JAM2, RPUSD2, DMWD, CFAP97, ZNF425, TASOR, DNAJA3, KAT6B, TTPAL, SERPINI1, PPAT, CENPC, ARSK, IL18RAP, KLF13, COQ10A, NR2C2AP, NFIX,
NUMA1, NTPCR, FIGNL1, METTL18, VIT, DNAJC16, H2AC21, ZNF814, ENSG00000258989, CHST10, AFF4, KIF19, BOK, CHI3L2, BIRC6, PTPRCAP, USP45, FUT8, PSD4, EPHA4, RRP15, ZNF506, RNF19A, SLC30A4, PARP15,
KIAA0586, DLG1, ZDHHC21, CLPX, S100B, CLDN7, SPTLC3, PTPN20, CAPRIN2, DGKK, ROM1, ODF2L, IMMP2L, LPAR5, ZNF799, MBLAC2, PDGFA, TAF1D, RBM27, ACBD4, RAB27B, BCDIN3D, RGPD5, MYO18A, USP16,
ENSG00000285827, GPR160, LIAS, SLC39A7, LOC122539214, ACAD11, SLC25A4, CSPP1, DLL3, IRF2BP1, ZNF383, ZNF10, CCL25, ENSG00000251357, WDR73, IQCC, C2orf69, WRN, TMOD1, DNAI7, CCL4, ZNF573, UBE2H, SCRN3, SAMD12,
ZNF233, KDM2B, DBT, FHIP2B, HBQ1, CNN3, AEBP2, ZNF823, TRGV11, TMEM41B, DHCR7, UBLCP1, ZNF548, CLK4, ZNF836, ZNF772, PWP2, FXYD7, PM20D2, MAP3K4, CAPN7, DTWD2, TRIB3, TM4SF19, NBEA,
TVP23C, PRKDC, CIMAP3, CEP152, CCDC28B, ZNF485, PALS2, NRN1L, DMTF1, F2R, FAM117B, EID2, SLC1A7, ZNF606, CCDC93, ERICH6
